Gene list: 1-(1-Alkenyl)-sn-glycero-3-phosphoethanolamine
Species: Homo sapiens
Database: Enrichr library Metabolomics Workbench Metabolites 2022
Set type: enzymes and proteins linked to a metabolite
Resource: https://www.metabolomicsworkbench.org/

Genes (17):
LPCAT4, PLA2G10, PLA2G1B, PLA2G2A, PLA2G2D, PLA2G2E, PLA2G2F, PLA2G3, PLA2G4A, PLA2G4B, PLA2G4C, PLA2G4D, PLA2G4E, PLA2G4F, PLA2G5, PLA2G6, PLB1
